Regulator (lncRNA or gene): RTL1 (retrotransposon Gag like 1)
Species: Homo sapiens
Database: LncTarD

Targets, other relation (1):
- TP53 (tumor protein p53): Hepatocellular carcinoma, interact with protein, cell proliferation(+); PMID 34869051
